Organism: Bos taurus
Source: Gene Ontology annotations
Aspect: biological process
Evidence codes: IBA biological aspect of ancestor; IEA electronic annotation; ISS sequence or structural similarity

Genes annotated directly (6):
- NPM1 (nucleophosmin 1): involved in, ISS
- STIL (STIL centriolar assembly protein): involved in, IEA
- ALMS1 (ALMS1 centrosome and basal body associated protein): involved in, IBA
- SPICE1: involved in, ISS; IBA
- CEP76 (centrosomal protein 76): involved in, IBA
- C26H10orf90 (chromosome 26 C10orf90 homolog): involved in, IBA

Further genes annotated to more specific terms (13):
- CEP120 (centrosomal protein 120)
- VPS4B (vacuolar protein sorting 4 homolog B)
- CEP295 (centrosomal protein 295)
- SASS6 (SAS-6 centriolar assembly protein)
- POC1B (POC1 centriolar protein B)
- NUP62 (nucleoporin 62)
- SAXO6 (stabilizer of axonemal microtubules 6)
- PPP1R35 (protein phosphatase 1 regulatory subunit 35)
- RBM14 (RNA binding motif protein 14)
- KAT2B (lysine acetyltransferase 2B)
- PLK4 (polo like kinase 4)
- KAT2A (lysine acetyltransferase 2A)
- CCDC15 (coiled-coil domain containing 15)

GO term: regulation of centriole replication
Any process that modulates the frequency, rate or extent of the formation of a daughter centriole of an existing centriole.
Identifier: GO:0046599
Parent terms: is a regulation of centrosome duplication; is a regulation of organelle assembly
Regulates: regulates centriole replication
Child terms with annotated genes: negative regulation of centriole replication (4); positive regulation of centriole replication (10)
